culture appearance: abnormal
Saccharomyces cerevisiae S288C, Saccharomyces Genome Database phenotype annotations

The appearance of a population of cells.

Genes whose perturbation gives this phenotype (1):
- TAD1 (tRNA-specific adenosine deaminase): null, homozygous diploid, TAD1-KO exhibited 23% higher auto-aggregation than BY4743, formed significantly denser mixed aggrega PMID:41472052
